GO term: central nervous system myelination
Species: Rattus norvegicus
Database: Gene Ontology annotations
Description: The process in which neuronal axons and dendrites become coated with a segmented lipid-rich sheath (myelin) to enable faster and more energetically efficient conduction of electrical impulses. The sheath is formed by the cell membranes of oligodendrocytes in the central nervous system. Adjacent myelin segments are separated by a non-myelinated stretch of axon called a node of Ranvier.
Identifier: GO:0022010
Synonyms: myelination in central nervous system
Parent terms: is a axon ensheathment in central nervous system; is a myelination; part of oligodendrocyte development
Child terms with annotated genes: central nervous system myelin maintenance (4); central nervous system myelin formation (9)
Aspect: biological process
Evidence codes: IBA biological aspect of ancestor; IEA electronic annotation; IEP expression pattern; ISO sequence orthology; ISS sequence or structural similarity

Genes annotated directly (13):
- Aspa (aspartoacylase): involved in, IEP PMID:12524181
- B4galt5 (beta-1,4-galactosyltransferase 5): involved in, IEA; ISO
- B4galt6 (beta-1,4-galactosyltransferase 6): involved in, ISS; IEA; ISO
- Cadm4 (cell adhesion molecule 4): involved in, ISS; ISO
- Cntnap1 (contactin associated protein 1): involved in, ISS; ISO
- Cntnap2 (contactin associated protein 2): involved in, ISO
- Enpp1 (ectonucleotide pyrophosphatase/phosphodiesterase 1): involved in, ISO
- Gpm6b (glycoprotein m6b): involved in, IBA
- Hes5 (hes family bHLH transcription factor 5): acts upstream of or within, ISO | involved in, ISS
- Mag (myelin-associated glycoprotein): involved in, IEA; ISO
- Myrf (myelin regulatory factor): involved in, ISO
- Plp1 (proteolipid protein 1): acts upstream of or within, ISO | involved in, IBA
- Sox10 (SRY-box transcription factor 10): involved in, ISS; IEA; ISO

Genes annotated directly: acts upstream of or within, ISO (9):
- Ccdc39 (coiled-coil domain 39 molecular ruler complex subunit)
- Cfh (complement factor H)
- Cntn2 (contactin 2)
- Fgfr3 (fibroblast growth factor receptor 3)
- Id4 (inhibitor of DNA binding 4)
- Kcnj10 (potassium inwardly-rectifying channel, subfamily J, member 10)
- Ncstn (nicastrin)
- Nkx6-2 (NK6 homeobox 2)
- Ulk4 (unc-51 like kinase 4)

Further genes annotated to more specific terms (11):
- Abca2 (ATP binding cassette subfamily A member 2)
- Ckap5 (cytoskeleton associated protein 5)
- Ercc2 (ERCC excision repair 2, TFIIH core complex helicase subunit)
- Tenm4 (teneurin transmembrane protein 4)
- Cntn1 (contactin 1)
- Mobp (myelin-associated oligodendrocyte basic protein)
- Clu (clusterin)
- Pten (phosphatase and tensin homolog)
- Tlr2 (toll-like receptor 2)
- Mios (meiosis regulator for oocyte development)
- Fa2h (fatty acid 2-hydroxylase)
